membrane tubulation
Rattus norvegicus, Gene Ontology annotations

A membrane organization process resulting in the formation of a tubular projection. This may face inwardly (as in tubular membrane invaginations) or outwardly (as in endosomal tubules).

Identifier: GO:0097749
Parent terms: is a membrane organization
Child terms with annotated genes: endosome membrane tubulation (5)
Aspect: biological process
Evidence codes: IBA biological aspect of ancestor; IDA direct assay; IEA electronic annotation; IMP mutant phenotype; ISO sequence orthology; ISS sequence or structural similarity

Genes annotated directly (4):
- Cibar1 (CBY1 interacting BAR domain containing 1): involved in, IEA; ISO
- Dnm2 (dynamin 2): involved in, IMP PMID:35620056; ISS; ISO
- Opa1 (OPA1, mitochondrial dynamin like GTPase): involved in, ISS; ISO
- Sh3gl2 (SH3 domain containing GRB2 like 2, endophilin A1): involved in, IMP PMID:11604418; IDA PMID:20484046; IBA

Further genes annotated to more specific terms (5):
- Coro1c (coronin 1C)
- Micall2 (MICAL-like 2)
- Snx1 (sorting nexin 1)
- Snx5 (sorting nexin 5)
- Tmcc1 (transmembrane and coiled-coil domain family 1)
